IVERMECTIN
Homo sapiens, DSigDB

Evidence: text mining of abstracts

Genes named with it (8):
- ABCG2 (ATP binding cassette subfamily G member 2 (JR blood group)): PMID 20950350, 20574995, 22079145, 24611483, 22899169, 21821808
- ALB (albumin): PMID 21776593, 23864740, 23572045, 21254932, 22102653, 24800264
- ATP8A2 (ATPase phospholipid transporting 8A2): PMID 20009029, 20451238, 23691275, 21798232, 21895817, 20739479
- CDT1 (chromatin licensing and DNA replication factor 1): PMID 20605686, 20605686, 23062691, 22620695, 22620695, 24533290
- EPGN (epithelial mitogen): PMID 23380250, 21212983, 24290235, 20714749, 22580448, 21763073
- P2RY2 (purinergic receptor P2Y2): PMID 22506590, 22506590, 22219189, 21402096, 20649592, 20649592
- PALLD (palladin, cytoskeletal associated protein): PMID 20220184, 20718901, 22210934, 22250620, 22051621, 23600335
- PRDX2 (peroxiredoxin 2): PMID 21771591, 23518455, 21300828, 24533264, 23384738, 23474412
